Organism: Rattus norvegicus
Source: PANTHER Pathway, Enrichment Map gene sets
Note: members projected from human orthologs

Genes (21):
Adcy2, Adcy7, Adrb1, Gnal, Gnb1, Gnb2, Gnb3, Gnb4, Gnb5, Gng10, Gng12, Gng3, Gng5, Gng7, Gng8, Gngt2, Prkaca, Prkacb, Prkar2a, Prkar2b, Prkx

Pathway: Beta1 adrenergic receptor signaling pathway
Identifier: P04377
